Organism: Rattus norvegicus
Source: Rat Genome Database Pathway Ontology annotations
Evidence codes: ISO sequence orthology

Genes annotated directly: ISO from SMPDB (45):
Akr1c3, Alox12, Alox12b, Alox15, Alox15b, Alox5, Cbr1, Cyp2b3, Cyp2c6, Cyp2c79, Cyp2e1, Cyp2j4, Cyp2u1, Cyp3a2, Cyp4f18, Cyp4f6, Dnajb11, Ephx2, Erp29, Ggt1, Gpx1, Hsp90b1, Hspa5, Hyou1, Lta4h,
Ltc4s, Pdia2, Pdia4, Pdia6, Pla2g4b, Ppib, Prxl2b, Ptgds, Ptges, Ptgis, Ptgs1, Ptgs2, Sdf2l1, Slc22a6, Slc22a8, Tbxas1, Ugt1a1, Ugt1a2, Ugt1a9, Ugt2b7

Pathway: ibuprofen pharmacodynamics pathway
The pathway of ibuprofen-target interaction and of the biochemical or physiological responses to drug. Ibuprofen is an inhibitor of cyclooxygenase enzymes used in the treatment of pain and inflammation. Genetic variations can cause differences in the response of the organism to the drug.
Identifier: PW:0001470
Parent terms: is a ibuprofen drug pathway
